Organism: Xenopus laevis
Source: Gene Ontology annotations
Aspect: cellular component
Evidence codes: IEA electronic annotation; ISS sequence or structural similarity

Genes annotated directly (4):
- psmb3.L (proteasome subunit beta 3 L homeolog): part of, IEA
- psmb3.S (proteasome subunit beta 3 S homeolog): part of, IEA
- psmb4.L (proteasome subunit beta 4 L homeolog): part of, ISS; IEA
- psmb4.S (proteasome subunit beta 4 S homeolog): part of, IEA

GO term: proteasome core complex, beta-subunit complex
The proteasome core subcomplex that constitutes the two inner rings of the proteasome core complex. An example of this component is found in Mus musculus.
Identifier: GO:0019774
Parent terms: is a protein-containing complex; part of intracellular anatomical structure; part of proteasome core complex
